Organism: Sus scrofa
Source: Gene Ontology annotations
Aspect: molecular function
Evidence codes: IBA biological aspect of ancestor; IEA electronic annotation; ISS sequence or structural similarity

Genes annotated directly (5):
- CHRM3 (cholinergic receptor muscarinic 3): enables, IEA; ISS; IBA
- CHRM4 (cholinergic receptor muscarinic 4): enables, IEA; IBA
- CHRM1 (cholinergic receptor muscarinic 1): enables, IEA; IBA
- CHRM2 (cholinergic receptor muscarinic 2): enables, IEA; IBA; ISS
- CHRM5 (cholinergic receptor muscarinic 5): enables, IEA; IBA

GO term: G protein-coupled acetylcholine receptor activity
Combining with acetylcholine and transmitting the signal across the membrane by activating an associated G-protein; promotes the exchange of GDP for GTP on the alpha subunit of a heterotrimeric G-protein complex.
Identifier: GO:0016907
Synonyms: acetylcholine receptor activity, G-protein coupled; G protein coupled acetylcholine receptor activity; G-protein coupled acetylcholine receptor activity; metabotropic acetylcholine receptor activity; muscarinic acetylcholine receptor activity
Parent terms: is a G protein-coupled amine receptor activity; is a acetylcholine receptor activity; is a G protein-coupled neurotransmitter receptor activity
